# pituitary gigantism

Organism: Homo sapiens
Source: GenCC gene-disease validity submissions

Genes (2):
- AIP (AHR interacting HSP90 co-chaperone): supportive (autosomal dominant, Orphanet) PMID:26187128
- MEN1 (menin 1): supportive (autosomal dominant, Orphanet) PMID:26187128

Identifier: MONDO:0020479
